Compound: KB-R7943 mesylate
Species: Homo sapiens
Database: Probes & Drugs

Targets (14):
- ALDH1A1 (aldehyde dehydrogenase 1 family member A1): biochemical pActivity 4.4
- ALOX15 (arachidonate 15-lipoxygenase): biochemical pActivity 4.8
- CACNA1C (calcium voltage-gated channel subunit alpha1 C): cellular pActivity 5.5
- CYP1A2 (cytochrome P450 family 1 subfamily A member 2): biochemical pActivity 4.5
- FFP: biochemical pActivity 4.7
- KMT2A (lysine methyltransferase 2A): biochemical pActivity 5.1
- MAPK1 (mitogen-activated protein kinase 1): biochemical pActivity 4.7
- MAPT (microtubule associated protein tau): biochemical pActivity 4.88
- MEN1 (menin 1): biochemical pActivity 5.1
- RECQL (RecQ like helicase): biochemical pActivity 5.55
- TP53 (tumor protein p53): biochemical pActivity 4.5
- TRPC3 (transient receptor potential cation channel subfamily C member 3): blocker
- TRPC5 (transient receptor potential cation channel subfamily C member 5): inhibitor; biochemical pActivity 5.86
- TRPC6 (transient receptor potential cation channel subfamily C member 6): blocker
